Organism: Homo sapiens
Source: Enrichr library Enrichr Users Contributed Lists 2020
Set type: gene lists contributed by users
Resource: https://maayanlab.cloud/Enrichr

Genes (102):
- IGHV3-30-5 (immunoglobulin heavy variable 3-30-5)
- IGKV1D-33 (immunoglobulin kappa variable 1D-33)
- ADGRG7 (adhesion G protein-coupled receptor G7)
- GBP2 (guanylate binding protein 2)
- CXCL10 (C-X-C motif chemokine ligand 10)
- NSDHL (NAD(P) dependent 3-beta-hydroxysteroid dehydrogenase NSDHL)
- IGHV1-69D (immunoglobulin heavy variable 1-69D)
- IGHV3OR16-8 (immunoglobulin heavy variable 3/OR16-8 (non-functional))
- IGHV1-24 (immunoglobulin heavy variable 1-24)
- SLC6A9 (solute carrier family 6 member 9)
- WFS1 (wolframin ER transmembrane glycoprotein)
- IGHV1-69-2 (immunoglobulin heavy variable 1-69-2)
- RET (ret proto-oncogene)
- MSMO1 (methylsterol monooxygenase 1)
- GREB1 (growth regulating estrogen receptor binding 1)
- SLC16A12 (solute carrier family 16 member 12)
- IGKV2D-24 (immunoglobulin kappa variable 2D-24 (non-functional))
- CA14 (carbonic anhydrase 14)
- TM7SF2 (transmembrane 7 superfamily member 2)
- IGKV1-12 (immunoglobulin kappa variable 1-12)
- ACAT2 (acetyl-CoA acetyltransferase 2)
- IGHV3-64D (immunoglobulin heavy variable 3-64D)
- IGHG1 (immunoglobulin heavy constant gamma 1 (G1m marker))
- SLC35C1 (solute carrier family 35 member C1)
- CYP2A13 (cytochrome P450 family 2 subfamily A member 13)
- IGKV1D-8 (immunoglobulin kappa variable 1D-8)
- ISG20 (interferon stimulated exonuclease gene 20)
- IGHV3-21 (immunoglobulin heavy variable 3-21)
- DUOX2 (dual oxidase 2)
- FDPS (farnesyl diphosphate synthase)
- IGHV3-30 (immunoglobulin heavy variable 3-30)
- CYP2A6 (cytochrome P450 family 2 subfamily A member 6)
- IGKV1-8 (immunoglobulin kappa variable 1-8)
- DERL3 (derlin 3)
- PDGFRL (platelet derived growth factor receptor like)
- SQLE (squalene epoxidase)
- MVD (mevalonate diphosphate decarboxylase)
- IGHV3-64 (immunoglobulin heavy variable 3-64)
- UNC93A (unc-93 homolog A)
- LY6G6C (lymphocyte antigen 6 family member G6C)
- IGHV3-9 (immunoglobulin heavy variable 3-9)
- IGHV3-23 (immunoglobulin heavy variable 3-23)
- IGHV3-74 (immunoglobulin heavy variable 3-74)
- GBP1 (guanylate binding protein 1)
- HMGCS1 (3-hydroxy-3-methylglutaryl-CoA synthase 1)
- SLC30A2 (solute carrier family 30 member 2)
- IGKV1-33 (immunoglobulin kappa variable 1-33)
- IGHV1OR21-1 (immunoglobulin heavy variable 1/OR21-1 (non-functional))
- MEP1B (meprin A subunit beta)
- HOGA1 (4-hydroxy-2-oxoglutarate aldolase 1)
- IGHV1OR15-9 (immunoglobulin heavy variable 1/OR15-9 (non-functional))
- IGHV3-66 (immunoglobulin heavy variable 3-66)
- FDFT1 (farnesyl-diphosphate farnesyltransferase 1)
- TMC4 (transmembrane channel like 4)
- TLCD1 (TLC domain containing 1)
- IGHG3 (immunoglobulin heavy constant gamma 3 (G3m marker))
- IGKV2-30 (immunoglobulin kappa variable 2-30)
- GPAT3 (glycerol-3-phosphate acyltransferase 3)
- MSI1 (musashi RNA binding protein 1)
- IRX3 (iroquois homeobox 3)
- SEMA7A (semaphorin 7A (JohnMiltonHagen blood group))
- IGHV1-69 (immunoglobulin heavy variable 1-69)
- IGHG4 (immunoglobulin heavy constant gamma 4 (G4m marker))
- CYP2A7 (cytochrome P450 family 2 subfamily A member 7)
- TMEM97 (transmembrane protein 97)
- IGHV1-58 (immunoglobulin heavy variable 1-58)
- IGHV1OR15-1 (immunoglobulin heavy variable 1/OR15-1 (non-functional))
- DHCR7 (7-dehydrocholesterol reductase)
- SPAG4 (sperm associated antigen 4)
- IGHV1-46 (immunoglobulin heavy variable 1-46)
- CCDC170 (coiled-coil domain containing 170)
- IGHV1-18 (immunoglobulin heavy variable 1-18)
- IGHV3-33 (immunoglobulin heavy variable 3-33)
- DOK5 (docking protein 5)
- IGKV1D-43 (immunoglobulin kappa variable 1D-43)
- ART5 (ADP-ribosyltransferase 5)
- GNMT (glycine N-methyltransferase)
- CCDC187 (coiled-coil domain containing 187)
- SLC6A2 (solute carrier family 6 member 2)
- SLC51B (SLC51 subunit beta)
- IGHV3OR16-10 (immunoglobulin heavy variable 3/OR16-10 (non-functional))
- CADPS (calcium dependent secretion activator)
- GBP3 (guanylate binding protein 3)
- ARRDC2 (arrestin domain containing 2)
- IGHV3-13 (immunoglobulin heavy variable 3-13)
- PLCH2 (phospholipase C eta 2)
- IGHV1-45 (immunoglobulin heavy variable 1-45)
- IGHV3-53 (immunoglobulin heavy variable 3-53)
- IGHV1-3 (immunoglobulin heavy variable 1-3)
- IGHV3-43 (immunoglobulin heavy variable 3-43)
- IGHV1-2 (immunoglobulin heavy variable 1-2)
- SFN (stratifin)
- IGHG2 (immunoglobulin heavy constant gamma 2 (G2m marker))
- IGHV1-8 (immunoglobulin heavy variable 1-8)
- IGHV3-20 (immunoglobulin heavy variable 3-20)
- IGKV2D-30 (immunoglobulin kappa variable 2D-30)
- IGHV3-30-3 (immunoglobulin heavy variable 3-30-3)
- HMGCR (3-hydroxy-3-methylglutaryl-CoA reductase)
- IGHV1-38-4 (immunoglobulin heavy variable 1-38-4 (non-functional))
- IGKV1OR2-108 (immunoglobulin kappa variable 1/OR2-108 (non-functional))
- LGALS4 (galectin 4)
- IGKV2-24 (immunoglobulin kappa variable 2-24)

Set: Comparison1
